mitochondrial tRNA modification
Bos taurus, Gene Ontology annotations

The covalent alteration of one or more nucleotides within a mitochondrial tRNA molecule to produce a mitochondrial tRNA molecule with a sequence that differs from that coded genetically.

Identifier: GO:0070900
Parent terms: is a tRNA modification; is a mitochondrial tRNA processing; is a mitochondrial RNA modification
Child terms with annotated genes: mitochondrial tRNA wobble uridine modification (3); mitochondrial tRNA methylation (3); mitochondrial tRNA pseudouridine synthesis (2); mitochondrial tRNA thio-modification (1)
Aspect: biological process
Evidence codes: IEA electronic annotation

Genes annotated directly (2):
- TRIT1 (tRNA isopentenyltransferase 1): involved in, IEA
- GTPBP3 (GTP binding protein 3, mitochondrial): involved in, IEA

Further genes annotated to more specific terms (7):
- HSD17B10 (hydroxysteroid 17-beta dehydrogenase 10)
- MTO1 (mitochondrial tRNA translation optimization 1)
- RPUSD4 (RNA pseudouridine synthase D4)
- TRMT10C (tRNA methyltransferase 10C, mitochondrial RNase P subunit)
- TRMT5 (tRNA methyltransferase 5)
- TRMU (tRNA mitochondrial 2-thiouridylase)
- TRUB2 (TruB pseudouridine synthase family member 2)
